# peptide alpha-N-acetyltransferase activity

Organism: Homo sapiens
Source: Harmonizome dataset GO Molecular Function Annotations 2023
Set type: molecular function
Association: gene-molecular function associations from curated gene annotations
Measurement: association by literature curation

Catalysis of the reaction: acetyl-CoA + peptide = CoA + N-alpha-acetylpeptide. This reaction is the acetylation of the N-terminal amino acid residue of a peptide or protein. (Gene Ontology, GO_0004596)

Genes (8):
NAA10, NAA11, NAA20, NAA30, NAA40, NAA50, NAA60, NAA80

Link: http://amigo.geneontology.org/amigo/term/GO:0004596
